Organism: Homo sapiens
Source: Enrichr library MAGNET 2023
Set type: genes differentially expressed in disease samples or models against controls
Resource: https://magnet-winterlab.herokuapp.com/

Genes (296):
ABCA1, ABHD12, ADAM15, ADGRE1, ADGRE5, AHNAK2, ALDH2, ALOX5, ANG, ANXA3, APOE, APP, ARL11, ARSB, ASAH1, ASS1, ATP6AP1, ATRAID, AXL, B2M, BIN1, BLNK, BLVRB, BMP2K, BST2,
C1QA, C1QB, C1QC, C3AR1, C4B, CAMK1, CC2D1B, CCL3, CD109, CD151, CD33, CD37, CD40, CD63, CD68, CD83, CD84, CD9, CDKN2C, CEBPA, CEBPG, CEBPZOS, CFH, CHD9, CHST1,
CLEC12A, CLIC4, COLEC12, COMMD10, COMT, COTL1, CREG1, CRLF2, CSF1R, CSPG4, CST3, CTSA, CTSB, CTSD, CTSF, CTSS, CX3CR1, CYB5A, CYFIP1, DDX3X, DHRS3, DHRS7, DNASE2, DOK3, DPP7,
DSTN, DTNBP1, DUSP3, ECM1, ECSCR, EGR1, ELMO1, EMP3, ENPP1, ENTPD1, ERGIC3, F11R, FABP3, FAM3C, FBXW4, FCGRT, FCHSD2, FERMT2, FEZ2, FN1, FOLR2, FOSB, FTH1, FUCA1, GAS6,
GLMP, GLTP, GLUL, GNA15, GNAS, GNG5, GNS, GPR34, GPX1, GPX4, GRN, GUSB, HEXA, HEXB, HPGD, HPGDS, HSBP1, IER2, IFI27, IGF1, ITGAV, ITGB1, ITGB2, ITGB5, ITM2B,
ITM2C, KCNK13, KLC1, KLF2, KLF4, KLHL6, LAIR1, LAMP1, LAMP2, LAMTOR1, LAPTM4A, LGALS9, LGMN, LIPA, LMO2, LPCAT2, LRP1, LTC4S, LUZP1, LY86, LYL1, LYVE1, MACF1, MAF, MAN2B1,
MAP1LC3A, MAPK3, MARCKS, MDH1, MEF2A, MEF2C, MFGE8, MGST1, MGST3, MOB2, MPP1, MS4A7, MTDH, MTUS1, NAGK, NCF1, NECAP2, NFIA, NFIC, NHERF2, NINJ1, NPC2, NPL, NPTN, NRP1,
NTPCR, NUCB1, NUPR1, OLFML3, OPHN1, P2RX4, P2RY12, P2RY6, PALD1, PBXIP1, PDLIM2, PDLIM7, PEPD, PKIB, PLA2G15, PLBD2, PLOD1, PLTP, PLXNB2, PMEPA1, PMP22, PNKD, POLR2E, PON2, PON3,
PRUNE2, PTPRA, QKI, QPCT, RAB11A, RAB11FIP5, RAB31, RAB3IL1, RABAC1, RASGRP3, RENBP, RFTN1, RGS10, RHOA, RHOB, RHOC, RIN2, RNASE4, RNF13, RTCB, S100A1, S100A13, S100B, S1PR1, SAMD9L,
SARAF, SASH1, SAT1, SCAMP2, SCOC, SEC14L1, SELENBP1, SERINC3, SERPINE1, SESN1, SFXN3, SGK1, SH3BP5, SH3GLB1, SIGMAR1, SIRT2, SKI, SKIL, SLC27A1, SLC29A1, SLC2A6, SLC6A6, SLCO2B1, SMAGP, SMIM14,
SNX3, SPARC, SPTBN1, SPTSSA, SRGAP2, SSBP4, ST3GAL5, STAB1, STOM, STX4, SULF2, SYNGR1, TAGAP, TBXAS1, TCN2, TECR, TGFBR1, TGFBR2, TIMD4, TIMP2, TMBIM1, TMEM141, TMEM176B, TMEM37, TMEM50A,
TMEM59, TMEM86A, TMEM9B, TMSB4X, TNFRSF21, TNFSF12, TNS1, TPP1, TREM2, TSC22D3, TSPAN3, TSPAN4, TUBA1A, UBXN1, UCHL3, VAT1, VSIG4, YPEL3, ZBTB20, ZFHX3, ZMIZ1

Gene list: CX3CR1+ Lining Macrophages 2 Culemann Et Al. 2019
